Organism: Homo sapiens
Source: Enrichr library DSigDB
Set type: genes related to a drug: targets, kinase assay hits, perturbation signatures and literature links
Resource: http://tanlab.ucdenver.edu/DSigDB/DSigDBv1.0/

Genes (11):
CASP3, CSF2, FADD, GEM, ITGB1, MYLK, MYLK2, PIM1, ROCK2, RPS6KA5, RPS6KB1

Gene list: ML-9 CTD 00002377
